Organism: Homo sapiens
Source: Harmonizome dataset GeneRIF Biological Term Annotations
Set type: biological term
Association: gene-biological term associations from literature-supported statements describing functions of genes
Measurement: association by literature curation

Genes (125):
A2M, ABCA1, ABCB1, ACE, ADA, ADAM33, ADH1B, ADIPOQ, ADRB1, ADRB3, AGER, AGT, AGTR1, ALDH2, APOA5, APOC3, APOE, AR, ASPM, ATP2B1, BDNF, BIN1, BRCA1, BTN2A1, C9orf72,
CAPN10, CD14, CDH13, CDH23, CDKAL1, CETP, CFI, CMYA5, CSK, CYP17A1, CYP2C19, DEFB103B, DHCR7, DPP4, DRD3, EDAR, EGFR, EYA1, F5, FAH, FGF5, FKTN, FTO, GDF5, GIP,
GJB2, GPT, GSDME, GSTM1, GSTP1, GSTT1, HBD, HLA-A, HLA-G, HR, IFNL3, IGF2BP2, IL10, IL23R, KCNJ10, KCNJ11, KCNQ1, KIR2DL2, KIR2DL3, LIPC, LRRK2, MC4R, MDM2, MET, MLH1,
MMP9, MPO, MTHFR, MTMR8, MYOC, NAT2, NEUROD1, NINJ2, NME8, NOS3, NPC2, OGG1, PAH, PPARG, PRNP, PTPN11, PTPN22, PTPRC, PTS, RAPGEF3, RHOB, RNF123, SIX1, SIX5, SLC11A1,
SLC22A4, SLC22A5, SLC25A13, SLC26A3, SLC30A8, SLC6A3, SLC6A4, SMAD7, SP110, STK39, TCF7L2, TFPI, TMC1, TNF, TNFRSF1B, TP53, TRIB2, UGT1A1, UGT2B17, USP26, VDR, WDR36, XPA, XRCC1, XRCC3

Gene set: east
